# Glomerular Hyperfiltration

Organism: Homo sapiens
Source: Rat Genome Database disease ontology annotations
Evidence codes: ISO sequence orthology

An increase in the glomerular filtration rate (GFR) that is associated with type 1 diabetes mellitus, pregnancy, kidney diseases, blood disorders, obesity, and others.

Genes annotated directly (1):
- SRSF7 (serine and arginine rich splicing factor 7): ISO PMID:10432394

Identifier: DOID:9002179
Parent terms: is a Glomerular Diseases
